Transcription factor: RLF (RLF zinc finger)
Species: Homo sapiens
Database: TFLink, small- and large-scale evidence

Targets (294):
NFATC3 ZBTB34 ATG4B DSTYK SNRPB FBXW8 TGFB2 SZRD1 STIM2 POC1B THUMPD2 CUL4A ZDHHC6 C12orf76 VTI1A ARID1A COMMD2 MEGF9 SLC8B1 TLE3 ZNF248 KIF1C SLC39A3 PEX13 MRPL58
NFATC4 UBTF SELENOH NKAPD1 OSBPL6 STX18 SUCLG2 TNPO3 NSMAF PIH1D2 NDUFB3 TP53BP2 PSMD14 PPP1CC DESI2 ANO8 USP46 TBC1D5 CCAR2 ARHGEF7 SUPT7L MTMR9 CLK1 ZNF580 ST8SIA6
METTL9 GLI1 PUS10 OTUD3 INTS12 MPPE1 SLX9 UBE2O ABHD13 PPP3CC PEX3 NDUFS3 WSCD2 ITGB3BP LMTK2 MFAP3L ARHGAP1 DENND4C GTF2E2 RUNX1T1 IPO4 CDK13 NSL1 TLNRD1 KIF2A
MIDN GPBP1 TMEM50B GSTCD RGS5 C1orf159 SYDE2 HYCC2 FAM13A NR1H3 RPS7 PTP4A3 VAT1 SLC37A3 PDZD8 MKRN3 VPS37D HEBP2 SLC12A2 TMEM222 MRPL39 PIGZ TIGD1 ZNF391 MINPP1
MRPL30 WDR36 GALNS CMPK2 SEMA4B EIF3F ZNF581 GOLGA3 MOB3A PAAT ECPAS ADAT2 TMEM41A EFCAB7 DNAJB11 TUBGCP3 SNAP47 DOCK7 NMUR1 SF3A3 VPS13B SENP1 TIMM29 UBE3B MBTPS2
CPEB2 LRP6 GTF3C5 WDR83 SLC4A1AP RESF1 ADAP2 LILRB3 DDX51 CELSR2 SLC35D1 LUZP1 PPEF1 PLCD3 KLHDC1 NOC4L NEMP2 TYW5 ADA ZNF687 VPS9D1 CWC27 IKZF3 NUDT6 TMEM65
RCL1 IL1R1 GTPBP3 CD274 MRPL44 GGH REV3L VPS51 EIF4E2 NDUFAF1 IZUMO4 MRPS31 NDUFS7 ZBTB45 IGHMBP2 FRA10AC1 CYREN SRP54 SH3KBP1 AFG2A TRIP10 MYC ZNF792 TBC1D19 GFOD1
KIF16B KAT2B MYH10 GLCCI1 SREK1IP1 ANAPC5 ZNF408 TEFM NDE1 CAMSAP1 ZFP69 KBTBD4 ZNF276 RANBP9 ACP2 UNC119 REXO4 MRPL3 ZNF561 AP3S2 CHKA TUT1 SUGCT ZMPSTE24 TATDN3
SLC29A3 MRPL21 ZNF638 PDE4C NFIX MRPL48 TOR1AIP1 TFAP4 DUS1L MRPS5 FOXL1 PDLIM1 INCA1 MITD1 CCDC6 DCP1A SGSM1 STX16-NPEPL1 PSTK FAM234B MBOAT2 STEAP1 TESC RFXANK MPLKIP
RBM28 ZNF596 WDR37 RNF213 WDR83OS LIG4 CCDC97 JMJD4 YIPF2 SGPP1 STX16 FCHO1 RSAD2 TRIP4 RBBP5 MTERF4 DDX55 VILL HIPK3 IMPA2 INTS5 EXOSC3 USP30 CTNNB1 GARS1
PSMA1 CDK11B DRG2 SMG7 RASA1 AGK BRF2 IFT56 TVP23B POC1B-GALNT4 PIK3AP1 DYRK1A MAIP1 METTL15 CCNC GFM2 MRPL40 PSMG3 PSMF1 BORCS8 TJP3 GMFB ISY1 HDAC8 KCTD10
MTBP NUF2 SLC30A1 RMND5B MRTFA PCLAF NSA2 NR3C1 PFKM AHDC1 HIRA PPARGC1B MEF2B CSNK1D PALM3 MRPL13 PIK3CA TACO1 PCID2
